SS18L1 (SS18L1 subunit of BAF chromatin remodeling complex)
Homo sapiens, TransmiR v3, ChIP-seq

Level 1: binding at a predicted promoter (250):
hsa-mir-6511a-2 hsa-mir-12132 hsa-mir-10395 hsa-mir-9-2 hsa-mir-6529 hsa-mir-34a hsa-mir-6787 hsa-mir-6859-4 hsa-mir-12130 hsa-mir-548ak hsa-mir-5580 hsa-mir-10397 hsa-mir-3648-2 hsa-mir-137 hsa-mir-12127 hsa-mir-6833 hsa-mir-6756 hsa-mir-3174 hsa-mir-4734 hsa-mir-12129 hsa-mir-12136 hsa-mir-3184 hsa-mir-10394 hsa-mir-5004 hsa-mir-3649
hsa-mir-4710 hsa-mir-6794 hsa-mir-4737 hsa-mir-9718 hsa-mir-4793 hsa-mir-629 hsa-mir-3190 hsa-mir-6859-2 hsa-mir-1282 hsa-mir-6730 hsa-mir-219a-1 hsa-mir-3194 hsa-mir-101-1 hsa-mir-132 hsa-mir-3145 hsa-mir-5584 hsa-mir-2467 hsa-mir-190a hsa-mir-12114 hsa-mir-5191 hsa-mir-5087 hsa-mir-5692c-2 hsa-mir-449a hsa-mir-1225 hsa-mir-3124
hsa-mir-3180-5 hsa-mir-10399 hsa-mir-449b hsa-mir-7845 hsa-mir-449c hsa-mir-5787 hsa-mir-12133 hsa-mir-10392 hsa-mir-6073 hsa-mir-8082 hsa-mir-6505 hsa-mir-3921 hsa-mir-6724-1 hsa-mir-4491 hsa-mir-375 hsa-mir-100 hsa-mir-7847 hsa-mir-1976 hsa-mir-6834 hsa-mir-3185 hsa-mir-4731 hsa-mir-6782 hsa-mir-3678 hsa-mir-4298 hsa-mir-4516
hsa-mir-146b hsa-mir-129-2 hsa-mir-6724-3 hsa-mir-4530 hsa-mir-12115 hsa-mir-5696 hsa-mir-342 hsa-mir-3188 hsa-mir-605 hsa-mir-9903 hsa-mir-1843 hsa-mir-6743 hsa-mir-4677 hsa-mir-4712 hsa-mir-4796 hsa-mir-5693 hsa-mir-3143 hsa-mir-6752 hsa-mir-6083 hsa-mir-212 hsa-mir-3648-1 hsa-mir-6080 hsa-mir-181c hsa-mir-4746 hsa-mir-5684
hsa-mir-8065 hsa-mir-1302-2 hsa-mir-5188 hsa-mir-1271 hsa-mir-125b-1 hsa-mir-6724-4 hsa-mir-1179 hsa-mir-935 hsa-mir-670 hsa-mir-12126 hsa-mir-9898 hsa-mir-6129 hsa-mir-10525 hsa-mir-10523 hsa-mir-1302-3 hsa-mir-4520-2 hsa-mir-6872 hsa-mir-6077 hsa-mir-6885 hsa-mir-10393 hsa-mir-5707 hsa-mir-548f-5 hsa-mir-718 hsa-mir-5002 hsa-mir-6790
hsa-mir-1243 hsa-mir-3908 hsa-mir-4800 hsa-let-7a-2 hsa-mir-8078 hsa-mir-564 hsa-mir-5187 hsa-mir-1234 hsa-mir-942 hsa-mir-3158-2 hsa-mir-9-1 hsa-mir-3928 hsa-mir-2682 hsa-mir-639 hsa-mir-4674 hsa-mir-1302-10 hsa-mir-1302-9 hsa-mir-6757 hsa-mir-4514 hsa-mir-938 hsa-mir-338 hsa-mir-6724-2 hsa-mir-10396b hsa-mir-3134 hsa-mir-1470
hsa-mir-10a hsa-mir-7112 hsa-mir-6089-1 hsa-mir-197 hsa-mir-4678 hsa-mir-3671 hsa-mir-3180-4 hsa-mir-320e hsa-mir-16-2 hsa-mir-568 hsa-mir-12122 hsa-mir-1199 hsa-mir-563 hsa-mir-4757 hsa-mir-1285-2 hsa-mir-5688 hsa-mir-651 hsa-mir-10401 hsa-mir-4690 hsa-mir-181b-2 hsa-mir-4441 hsa-mir-4322 hsa-mir-1538 hsa-mir-151b hsa-mir-15b
hsa-mir-12125 hsa-mir-181d hsa-mir-3180-1 hsa-mir-4304 hsa-mir-4256 hsa-mir-6090 hsa-mir-8076 hsa-mir-10398 hsa-mir-4692 hsa-mir-12121 hsa-mir-4802 hsa-mir-1250 hsa-mir-9899 hsa-mir-9851 hsa-mir-4638 hsa-mir-4462 hsa-mir-3675 hsa-mir-6798 hsa-mir-12128 hsa-mir-6770-2 hsa-mir-6773 hsa-mir-6764 hsa-mir-10526 hsa-mir-6880 hsa-mir-4522
hsa-mir-3915 hsa-mir-4726 hsa-mir-3180-3 hsa-mir-4754 hsa-mir-4492 hsa-mir-9-3 hsa-let-7a-3 hsa-mir-615 hsa-mir-657 hsa-mir-10396a hsa-mir-139 hsa-mir-548f-3 hsa-mir-6501 hsa-mir-1184-1 hsa-mir-11399 hsa-mir-4442 hsa-mir-1288 hsa-mir-642a hsa-mir-7-2 hsa-mir-3661 hsa-let-7b hsa-mir-3178 hsa-mir-1207 hsa-mir-4440 hsa-mir-661
hsa-mir-4660 hsa-mir-3180-2 hsa-mir-181a-2 hsa-mir-550a-3 hsa-mir-330 hsa-mir-551a hsa-mir-12119 hsa-mir-613 hsa-mir-604 hsa-mir-1206 hsa-mir-1205 hsa-mir-6842 hsa-mir-4763 hsa-mir-3183 hsa-mir-6131 hsa-mir-195 hsa-mir-497 hsa-mir-8089 hsa-mir-196a-1 hsa-mir-3919 hsa-mir-3913-2 hsa-mir-7155 hsa-mir-6755 hsa-mir-3913-1 hsa-mir-5703

Level 2: binding at a promoter supported by high-throughput data (708):
hsa-let-7a-1, hsa-let-7c, hsa-let-7d, hsa-let-7e, hsa-let-7f-1, hsa-let-7f-2, hsa-let-7g, hsa-let-7i, hsa-mir-101-2, hsa-mir-103a-1, hsa-mir-103a-2, hsa-mir-106b, hsa-mir-107, hsa-mir-1178, hsa-mir-1180, hsa-mir-1181, hsa-mir-1183, hsa-mir-1204, hsa-mir-1226, hsa-mir-1227, hsa-mir-1228, hsa-mir-1229, hsa-mir-1231, hsa-mir-1233-1, hsa-mir-1233-2,
hsa-mir-1236, hsa-mir-1237, hsa-mir-1238, hsa-mir-1244-1, hsa-mir-1248, hsa-mir-1249, hsa-mir-1253, hsa-mir-1254-1, hsa-mir-1255b-2, hsa-mir-1256, hsa-mir-125a, hsa-mir-125b-2, hsa-mir-1262, hsa-mir-1268b, hsa-mir-1272, hsa-mir-1273c, hsa-mir-1273d, hsa-mir-1273f, hsa-mir-1273g, hsa-mir-1276, hsa-mir-1278, hsa-mir-128-1, hsa-mir-1281, hsa-mir-1285-1, hsa-mir-1289-1,
hsa-mir-1290, hsa-mir-1291, hsa-mir-1292, hsa-mir-1293, hsa-mir-1294, hsa-mir-1296, hsa-mir-1302-11, hsa-mir-1302-4, hsa-mir-1302-5, hsa-mir-1303, hsa-mir-1304, hsa-mir-1306, hsa-mir-1307, hsa-mir-130a, hsa-mir-130b, hsa-mir-1322, hsa-mir-1343, hsa-mir-135b, hsa-mir-140, hsa-mir-1469, hsa-mir-147b, hsa-mir-148a, hsa-mir-149, hsa-mir-151a, hsa-mir-153-2,
hsa-mir-1537, hsa-mir-1539, hsa-mir-15a, hsa-mir-16-1, hsa-mir-17, hsa-mir-182, hsa-mir-1825, hsa-mir-183, hsa-mir-187, hsa-mir-188, hsa-mir-18a, hsa-mir-1908, hsa-mir-1909, hsa-mir-191, hsa-mir-1913, hsa-mir-1914, hsa-mir-1915, hsa-mir-193a, hsa-mir-193b, hsa-mir-19a, hsa-mir-19b-1, hsa-mir-20a, hsa-mir-210, hsa-mir-2110, hsa-mir-218-2,
hsa-mir-22, hsa-mir-2276, hsa-mir-2277, hsa-mir-2278, hsa-mir-2355, hsa-mir-23a, hsa-mir-23b, hsa-mir-24-1, hsa-mir-24-2, hsa-mir-25, hsa-mir-26a-1, hsa-mir-26a-2, hsa-mir-26b, hsa-mir-27a, hsa-mir-27b, hsa-mir-28, hsa-mir-2861, hsa-mir-2909, hsa-mir-29b-2, hsa-mir-29c, hsa-mir-301a, hsa-mir-301b, hsa-mir-3064, hsa-mir-30b, hsa-mir-30c-1,
hsa-mir-30d, hsa-mir-30e, hsa-mir-3115, hsa-mir-3116-1, hsa-mir-3120, hsa-mir-3121, hsa-mir-3122, hsa-mir-3126, hsa-mir-3127, hsa-mir-3128, hsa-mir-3130-2, hsa-mir-3132, hsa-mir-3133, hsa-mir-3135a, hsa-mir-3136, hsa-mir-3137, hsa-mir-3138, hsa-mir-3139, hsa-mir-3140, hsa-mir-3146, hsa-mir-3150a, hsa-mir-3153, hsa-mir-3155a, hsa-mir-3157, hsa-mir-3158-1,
hsa-mir-3160-1, hsa-mir-3161, hsa-mir-3162, hsa-mir-3163, hsa-mir-3164, hsa-mir-3165, hsa-mir-3170, hsa-mir-3173, hsa-mir-3176, hsa-mir-3177, hsa-mir-3179-1, hsa-mir-3179-4, hsa-mir-3181, hsa-mir-3189, hsa-mir-3191, hsa-mir-3192, hsa-mir-3193, hsa-mir-3198-1, hsa-mir-3198-2, hsa-mir-3199-2, hsa-mir-32, hsa-mir-3200, hsa-mir-320a, hsa-mir-320b-2, hsa-mir-324,
hsa-mir-326, hsa-mir-339, hsa-mir-33a, hsa-mir-33b, hsa-mir-340, hsa-mir-345, hsa-mir-3605, hsa-mir-3609, hsa-mir-3610, hsa-mir-3611, hsa-mir-3613, hsa-mir-3614, hsa-mir-3615, hsa-mir-3618, hsa-mir-3619, hsa-mir-362, hsa-mir-3620, hsa-mir-3651, hsa-mir-3652, hsa-mir-3653, hsa-mir-3654, hsa-mir-3655, hsa-mir-3656, hsa-mir-3657, hsa-mir-3658,
hsa-mir-365a, hsa-mir-365b, hsa-mir-3662, hsa-mir-3677, hsa-mir-3680-1, hsa-mir-3680-2, hsa-mir-3684, hsa-mir-3688-2, hsa-mir-3691, hsa-mir-3692, hsa-mir-374a, hsa-mir-374b, hsa-mir-378a, hsa-mir-378d-2, hsa-mir-378g, hsa-mir-378j, hsa-mir-3909, hsa-mir-3912, hsa-mir-3916, hsa-mir-3917, hsa-mir-3926-1, hsa-mir-3929, hsa-mir-3936, hsa-mir-3938, hsa-mir-3939,
hsa-mir-3940, hsa-mir-3941, hsa-mir-3942, hsa-mir-3944, hsa-mir-3960, hsa-mir-3973, hsa-mir-3975, hsa-mir-3978, hsa-mir-421, hsa-mir-423, hsa-mir-424, hsa-mir-425, hsa-mir-4257, hsa-mir-4258, hsa-mir-4263, hsa-mir-4281, hsa-mir-4285, hsa-mir-4292, hsa-mir-4295, hsa-mir-4296, hsa-mir-4306, hsa-mir-4308, hsa-mir-4315-1, hsa-mir-4315-2, hsa-mir-4323,
hsa-mir-4326, hsa-mir-4422, hsa-mir-4424, hsa-mir-4434, hsa-mir-4435-1, hsa-mir-4438, hsa-mir-4444-1, hsa-mir-4448, hsa-mir-4449, hsa-mir-4451, hsa-mir-4452, hsa-mir-4453, hsa-mir-4458, hsa-mir-4459, hsa-mir-4467, hsa-mir-4469, hsa-mir-4470, hsa-mir-4482, hsa-mir-4489, hsa-mir-4498, hsa-mir-4499, hsa-mir-4500, hsa-mir-4503, hsa-mir-4504, hsa-mir-4506,
hsa-mir-450a-1, hsa-mir-450a-2, hsa-mir-450b, hsa-mir-4511, hsa-mir-4512, hsa-mir-4515, hsa-mir-4517, hsa-mir-4519, hsa-mir-4523, hsa-mir-4525, hsa-mir-4534, hsa-mir-4535, hsa-mir-454, hsa-mir-455, hsa-mir-4633, hsa-mir-4635, hsa-mir-4639, hsa-mir-4640, hsa-mir-4641, hsa-mir-4642, hsa-mir-4644, hsa-mir-4646, hsa-mir-4647, hsa-mir-4648, hsa-mir-4651,
hsa-mir-4653, hsa-mir-4654, hsa-mir-4655, hsa-mir-4657, hsa-mir-4658, hsa-mir-4659a, hsa-mir-4663, hsa-mir-4664, hsa-mir-4665, hsa-mir-4666a, hsa-mir-4667, hsa-mir-4668, hsa-mir-4669, hsa-mir-4672, hsa-mir-4673, hsa-mir-4676, hsa-mir-4680, hsa-mir-4681, hsa-mir-4684, hsa-mir-4685, hsa-mir-4687, hsa-mir-4688, hsa-mir-4691, hsa-mir-4695, hsa-mir-4698,
hsa-mir-4700, hsa-mir-4701, hsa-mir-4706, hsa-mir-4707, hsa-mir-4709, hsa-mir-4714, hsa-mir-4720, hsa-mir-4721, hsa-mir-4722, hsa-mir-4723, hsa-mir-4724, hsa-mir-4725, hsa-mir-4727, hsa-mir-4728, hsa-mir-4729, hsa-mir-4730, hsa-mir-4733, hsa-mir-4735, hsa-mir-4738, hsa-mir-4741, hsa-mir-4742, hsa-mir-4744, hsa-mir-4745, hsa-mir-4747, hsa-mir-4748,
hsa-mir-4749, hsa-mir-4750, hsa-mir-4751, hsa-mir-4753, hsa-mir-4755, hsa-mir-4761, hsa-mir-4762, hsa-mir-4765, hsa-mir-4766, hsa-mir-4769, hsa-mir-4771-2, hsa-mir-4774, hsa-mir-4775, hsa-mir-4777, hsa-mir-4779, hsa-mir-4781, hsa-mir-4782, hsa-mir-4784, hsa-mir-4785, hsa-mir-4786, hsa-mir-4787, hsa-mir-4795, hsa-mir-4797, hsa-mir-4799, hsa-mir-4803,
hsa-mir-4804, hsa-mir-484, hsa-mir-491, hsa-mir-4999, hsa-mir-499a, hsa-mir-5000, hsa-mir-5001, hsa-mir-5003, hsa-mir-5006, hsa-mir-5008, hsa-mir-5009, hsa-mir-500a, hsa-mir-500b, hsa-mir-501, hsa-mir-5010, hsa-mir-502, hsa-mir-503, hsa-mir-5047, hsa-mir-5088, hsa-mir-5089, hsa-mir-5090, hsa-mir-5091, hsa-mir-5094, hsa-mir-5095, hsa-mir-5096,
hsa-mir-5189, hsa-mir-5192, hsa-mir-5194, hsa-mir-532, hsa-mir-542, hsa-mir-544b, hsa-mir-545, hsa-mir-548a-3, hsa-mir-548aa-2, hsa-mir-548ac, hsa-mir-548al, hsa-mir-548am, hsa-mir-548ar, hsa-mir-548at, hsa-mir-548au, hsa-mir-548aw, hsa-mir-548bb, hsa-mir-548c, hsa-mir-548d-1, hsa-mir-548e, hsa-mir-548j, hsa-mir-548k, hsa-mir-548l, hsa-mir-548n, hsa-mir-548o-2,
hsa-mir-548s, hsa-mir-548t, hsa-mir-550a-1, hsa-mir-550a-2, hsa-mir-553, hsa-mir-554, hsa-mir-555, hsa-mir-556, hsa-mir-558, hsa-mir-5581, hsa-mir-5582, hsa-mir-5585, hsa-mir-5587, hsa-mir-561, hsa-mir-562, hsa-mir-566, hsa-mir-5687, hsa-mir-5690, hsa-mir-5695, hsa-mir-5697, hsa-mir-5699, hsa-mir-5706, hsa-mir-571, hsa-mir-574, hsa-mir-575,
hsa-mir-576, hsa-mir-578, hsa-mir-579, hsa-mir-580, hsa-mir-581, hsa-mir-583, hsa-mir-585, hsa-mir-586, hsa-mir-588, hsa-mir-589, hsa-mir-590, hsa-mir-591, hsa-mir-593, hsa-mir-595, hsa-mir-597, hsa-mir-600, hsa-mir-601, hsa-mir-607, hsa-mir-6070, hsa-mir-6075, hsa-mir-6079, hsa-mir-608, hsa-mir-6081, hsa-mir-6084, hsa-mir-609,
hsa-mir-611, hsa-mir-612, hsa-mir-6124, hsa-mir-6125, hsa-mir-6132, hsa-mir-6133, hsa-mir-614, hsa-mir-616, hsa-mir-619, hsa-mir-620, hsa-mir-621, hsa-mir-623, hsa-mir-624, hsa-mir-625, hsa-mir-626, hsa-mir-627, hsa-mir-628, hsa-mir-630, hsa-mir-632, hsa-mir-634, hsa-mir-635, hsa-mir-636, hsa-mir-637, hsa-mir-638, hsa-mir-640,
hsa-mir-641, hsa-mir-643, hsa-mir-644a, hsa-mir-647, hsa-mir-648, hsa-mir-6504, hsa-mir-6506, hsa-mir-6508, hsa-mir-6509, hsa-mir-6511a-1, hsa-mir-6511b-1, hsa-mir-6511b-2, hsa-mir-6512, hsa-mir-6513, hsa-mir-6514, hsa-mir-6515, hsa-mir-6516, hsa-mir-652, hsa-mir-658, hsa-mir-659, hsa-mir-660, hsa-mir-664a, hsa-mir-664b, hsa-mir-6717, hsa-mir-6719,
hsa-mir-6721, hsa-mir-6728, hsa-mir-6729, hsa-mir-6732, hsa-mir-6733, hsa-mir-6734, hsa-mir-6735, hsa-mir-6736, hsa-mir-6737, hsa-mir-6738, hsa-mir-6739, hsa-mir-6740, hsa-mir-6741, hsa-mir-6742, hsa-mir-6745, hsa-mir-6746, hsa-mir-6747, hsa-mir-6748, hsa-mir-6749, hsa-mir-6750, hsa-mir-6751, hsa-mir-6754, hsa-mir-6758, hsa-mir-6759, hsa-mir-6761,
hsa-mir-6762, hsa-mir-6763, hsa-mir-6765, hsa-mir-6766, hsa-mir-6767, hsa-mir-6768, hsa-mir-6769a, hsa-mir-6770-1, hsa-mir-6770-3, hsa-mir-6772, hsa-mir-6775, hsa-mir-6776, hsa-mir-6777, hsa-mir-6778, hsa-mir-6779, hsa-mir-6780a, hsa-mir-6780b, hsa-mir-6781, hsa-mir-6783, hsa-mir-6784, hsa-mir-6785, hsa-mir-6786, hsa-mir-6789, hsa-mir-6791, hsa-mir-6792,
hsa-mir-6793, hsa-mir-6795, hsa-mir-6796, hsa-mir-6797, hsa-mir-6799, hsa-mir-6800, hsa-mir-6801, hsa-mir-6802, hsa-mir-6803, hsa-mir-6804, hsa-mir-6805, hsa-mir-6806, hsa-mir-6807, hsa-mir-6810, hsa-mir-6812, hsa-mir-6815, hsa-mir-6816, hsa-mir-6817, hsa-mir-6818, hsa-mir-6819, hsa-mir-6820, hsa-mir-6821, hsa-mir-6822, hsa-mir-6823, hsa-mir-6824,
hsa-mir-6825, hsa-mir-6826, hsa-mir-6827, hsa-mir-6828, hsa-mir-6829, hsa-mir-6830, hsa-mir-6831, hsa-mir-6832, hsa-mir-6835, hsa-mir-6836, hsa-mir-6837, hsa-mir-6838, hsa-mir-6839, hsa-mir-6840, hsa-mir-6843, hsa-mir-6844, hsa-mir-6845, hsa-mir-6847, hsa-mir-6848, hsa-mir-6849, hsa-mir-6850, hsa-mir-6851, hsa-mir-6852, hsa-mir-6853, hsa-mir-6854,
hsa-mir-6855, hsa-mir-6856, hsa-mir-6857, hsa-mir-6859-1, hsa-mir-6859-3, hsa-mir-6861, hsa-mir-6862-1, hsa-mir-6862-2, hsa-mir-6864, hsa-mir-6865, hsa-mir-6866, hsa-mir-6867, hsa-mir-6868, hsa-mir-6869, hsa-mir-6871, hsa-mir-6873, hsa-mir-6874, hsa-mir-6875, hsa-mir-6877, hsa-mir-6879, hsa-mir-6881, hsa-mir-6882, hsa-mir-6883, hsa-mir-6886, hsa-mir-6888,
hsa-mir-6889, hsa-mir-6890, hsa-mir-6892, hsa-mir-6893, hsa-mir-7-1, hsa-mir-7106, hsa-mir-7107, hsa-mir-7108, hsa-mir-7109, hsa-mir-7110, hsa-mir-7111, hsa-mir-7113, hsa-mir-7114, hsa-mir-7150, hsa-mir-7161, hsa-mir-744, hsa-mir-760, hsa-mir-761, hsa-mir-762, hsa-mir-765, hsa-mir-766, hsa-mir-769, hsa-mir-7703, hsa-mir-7705, hsa-mir-7706,
hsa-mir-7851, hsa-mir-7854, hsa-mir-7856, hsa-mir-7974, hsa-mir-7976, hsa-mir-8055, hsa-mir-8063, hsa-mir-8064, hsa-mir-8072, hsa-mir-8075, hsa-mir-8077, hsa-mir-8085, hsa-mir-8086, hsa-mir-877, hsa-mir-922, hsa-mir-92a-1, hsa-mir-92b, hsa-mir-93, hsa-mir-933, hsa-mir-937, hsa-mir-939, hsa-mir-940, hsa-mir-941-1, hsa-mir-941-2, hsa-mir-941-3,
hsa-mir-941-4, hsa-mir-941-5, hsa-mir-943, hsa-mir-95, hsa-mir-96, hsa-mir-98, hsa-mir-99a, hsa-mir-99b
